larval multidendritic class II neuron
Drosophila melanogaster, Alliance of Genome Resources curated wild-type expression

Larval dendritic arborizing neuron with relatively simple, long and sinuous dendrites that tend to branch symmetrically (Grueber et al., 2002). Higher order branches are generally only short stubs extending from the major trunks (Grueber et al., 2002).

Identifier: FBbt:00007273
Synonyms: class II da; class II dendritic arborising neuron; class II dendritic arborizing neuron; larval C2da
Parent terms: is a dendritic arborizing neuron; is a larval multidendritic neuron
Child terms with annotated genes: larval dorsal multidendritic neuron ddaB (4); larval ventral multidendritic neuron vdaA (1); larval ventral multidendritic neuron vdaC (1); larval abdominal lateral multidendritic neuron ldaA (5)

Genes expressed here (4):
- ct (cut): (third instar larval stage, immunohistochemistry) PMID:25184680
- Tmc (Transmembrane channel-like): (larval stage, in situ reporter) PMID:27298354
- tutl (turtle): (third instar larval stage, immunohistochemistry) PMID:19783736; (third instar larval stage, immunohistochemistry) PMID:21811639
- smid (smallminded): (third instar larval stage, in situ reporter) PMID:23103192; (third instar larval stage, in situ reporter) PMID:18060782

Further genes annotated to more specific terms (5):
Gr66a, dar1, ppk, RluA-1, elav
